FANCF (Homo sapiens): relations recorded in curated interaction databases

FANCF interacts with BRCA1 (IntAct/BioGRID) [PMID 29656893]; CDK1 (HPRD) [PMID 15082718]; CENPS (BioGRID) [PMID 20347428, 20347429]; CENPX (BioGRID) [PMID 20347428]; CTBP1 (BioGRID) [PMID 23303816]; CTNNB1 (BioGRID) [PMID 24469828]; FAAP100 (BioGRID) [PMID 22343915, 27986371]; FAAP20 (BioGRID) [PMID 22343915, 22705371, 27986371]; FANCA (IntAct/BioGRID/HPRD) [PMID 11063725, 11750104, 12093742, 12239156, 12444097, 12649160 and 19 more]; FANCB (BioGRID) [PMID 27986371]; FANCC (BioGRID/HPRD) [PMID 11063725, 12239156, 15082718, 15262960, 16720839, 17082180 and 4 more]; FANCD2 (BioGRID) [PMID 31180492]; FANCE (IntAct/BioGRID/HPRD) [PMID 12093742, 12239156, 15082718, 15262960, 16127171, 17082180 and 3 more]; FANCG (BIND/IntAct/BioGRID/HPRD) [PMID 11063725, 11157805, 12093742, 12239156, 12649160, 15082718 and 7 more]; FANCL (BioGRID) [PMID 16474167, 16720839, 24910428, 27986371]; FANCM (IntAct/BioGRID) [PMID 16116422, 17289582, 20064461, 20347428, 24699063, 24910428]; GINS2 (BioGRID) [PMID 21109493]; HES1 (BioGRID/HPRD) [PMID 18550849, 19321451]; HNF4A (BIND) [PMID 14988562]; HSP90B1 (HPRD) [PMID 15082718]; HTT (IntAct) [PMID 32814053]; MARK3 (IntAct/HPRD) [PMID 16169070]; MAX (BIND) [PMID 12808131]; MYC (BIND) [PMID 12808131]; NOTCH1 (BioGRID) [PMID 19321451].
FANCF interacts with OLFM2 (IntAct) [PMID 16169070]; RMI1 (BioGRID) [PMID 20064461]; SPTA1 (BioGRID) [PMID 16889989]; SPTAN1 (IntAct/BioGRID) [PMID 19102630]; TAF1 (BIND) [PMID 12808131]; TCP11 (IntAct/BioGRID) [PMID 32296183]; ZNF263 (HPRD) [PMID 16169070].
FANCF is in a complex with BLM (CORUM) [PMID 12724401, 12973351]; FAAP100 (IntAct/CORUM) [PMID 12724401, 14681455, 15502827, 17396147, 19965384, 22343915 and 3 more]; FAAP20 (IntAct) [PMID 14681455, 19965384, 22343915, 24773018, 24910428, 31666700]; FAAP24 (CORUM) [PMID 17396147]; FANCA (IntAct/CORUM) [PMID 12093742, 12724401, 12973351, 14681455, 15082718, 15502827 and 8 more]; FANCB (IntAct/CORUM) [PMID 12724401, 14681455, 15502827, 16116422, 16116434, 17396147 and 5 more]; FANCC (IntAct/CORUM) [PMID 12093742, 12724401, 12973351, 14681455, 15082718, 15502827 and 8 more]; FANCE (IntAct/CORUM) [PMID 12093742, 12724401, 12973351, 14681455, 15082718, 15502827 and 8 more]; FANCG (IntAct/CORUM) [PMID 12093742, 12724401, 12973351, 14681455, 15082718, 15502827 and 8 more]; FANCL (IntAct/CORUM) [PMID 12724401, 12973351, 14681455, 15502827, 16116422, 17396147 and 5 more]; FANCM (CORUM) [PMID 15502827, 16116422, 16116434, 17396147]; MLH1 (CORUM) [PMID 12724401]; RMI1 (CORUM) [PMID 12724401]; RPA1 (CORUM) [PMID 12724401, 12973351]; RPA2 (CORUM) [PMID 12724401, 12973351]; RPA3 (CORUM) [PMID 12724401, 12973351]; TOP3A (CORUM) [PMID 12724401, 12973351].